GO term: class I DNA-(apurinic or apyrimidinic site) endonuclease activity
Species: Schizosaccharomyces pombe
Database: Gene Ontology annotations
Description: Catalysis of the cleavage of an AP site 3' of the baseless site by a beta-lyase mechanism, leaving an unsaturated aldehyde, termed a 3'-(4-hydroxy-5-phospho-2-pentenal) residue, and a 5'-phosphate.
Identifier: GO:0140078
Synonyms: AP site-DNA 5'-phosphomonoester-lyase activity; class I DNA-(apurinic or apyrimidinic site) lyase activity; DNA-(apurinic or apyrimidinic site) 5'-phosphomonoester-lyase activity; DNA-(apurinic or apyrimidinic site) lyase activity
Parent terms: is a DNA-(apurinic or apyrimidinic site) endonuclease activity; is a carbon-oxygen lyase activity
Aspect: molecular function
Evidence codes: IDA direct assay; IEA electronic annotation

Genes annotated directly (1):
- nth1 (DNA endonuclease III): enables, IDA PMID:8811082; IEA
